microRNA set: GO0035591 signaling adaptor activity
Species: Homo sapiens
Database: miEAA, miRWalk GO mature

microRNAs (10):
hsa-let-7d-5p hsa-miR-9-5p hsa-miR-92a-3p hsa-miR-484 hsa-miR-338-3p hsa-let-7b-5p hsa-miR-124-3p hsa-miR-18a-3p hsa-miR-32-5p hsa-miR-615-3p
